Organism: Homo sapiens
Source: miEAA, NPInter precursor

microRNAs (1):
- hsa-mir-222

microRNA set: ATXN7L3
